proepicardium cell migration involved in pericardium morphogenesis
Bos taurus, Gene Ontology annotations

The coordinated movement of a mesenchymal proepicardial cell to the surface of the developing heart.

Identifier: GO:0003345
Parent terms: is a cell migration involved in heart development; part of pericardium morphogenesis
Aspect: biological process
Evidence codes: IEA electronic annotation

Genes annotated directly (1):
- FLRT3 (fibronectin leucine rich transmembrane protein 3): involved in, IEA
